microRNA set: Immune Thrombocytopenic Purpura
Species: Homo sapiens
Database: miEAA, HMDD precursor

microRNAs (12):
hsa-mir-125a, hsa-mir-146a, hsa-mir-223, hsa-mir-302a, hsa-mir-302c, hsa-mir-3620, hsa-mir-378i, hsa-mir-410, hsa-mir-4721, hsa-mir-483, hsa-mir-544a, hsa-mir-597
